WNK4 (WNK lysine deficient protein kinase 4)
Homo sapiens, KEA3, HIPPIE library

Content: binding partners from HIPPIE

Interacting proteins (20):
- STK39 (serine/threonine kinase 39)
- BCL6 (BCL6 transcription repressor)
- CLDN3 (claudin 3)
- CLDN1 (claudin 1)
- OXSR1 (oxidative stress responsive kinase 1)
- HSP90AB1 (heat shock protein 90 alpha family class B member 1)
- HSP90AA1 (heat shock protein 90 alpha family class A member 1)
- NEDD4L (NEDD4 like E3 ubiquitin protein ligase)
- SGK1 (serum/glucocorticoid regulated kinase 1)
- CLDN4 (claudin 4)
- AKT1 (AKT serine/threonine kinase 1)
- ESR2 (estrogen receptor 2)
- KLHL3 (kelch like family member 3)
- CUL3 (cullin 3)
- SLC12A3 (solute carrier family 12 member 3)
- CLDN2 (claudin 2)
- KLHL2 (kelch like family member 2)
- YWHAZ (tyrosine 3-monooxygenase/tryptophan 5-monooxygenase activation protein zeta)
- EEF1G (eukaryotic translation elongation factor 1 gamma)
- YWHAQ (tyrosine 3-monooxygenase/tryptophan 5-monooxygenase activation protein theta)
